cap2 mRNA methylation (GO:0097310)
Homo sapiens, miEAA, GO Annotations indirect mature

microRNAs (7):
hsa-miR-93-5p, hsa-miR-106b-5p, hsa-miR-519d-3p, hsa-miR-20a-5p, hsa-miR-17-5p, hsa-miR-378a-5p, hsa-miR-20b-5p
